Organism: Rattus norvegicus
Source: Gene Ontology annotations
Aspect: biological process
Evidence codes: ISO sequence orthology; ISS sequence or structural similarity

Genes annotated directly (2):
- Zfp36 (zinc finger protein 36): involved in, ISS; ISO
- Zfp36l1 (zinc finger protein 36, C3H type-like 1): involved in, ISS; ISO

Further genes annotated to more specific terms (4):
Serpinb13, Gsn, Pias4, Sfrp4

GO term: regulation of keratinocyte apoptotic process
Any process that modulates the frequency, rate or extent of keratinocyte apoptotic process.
Identifier: GO:1902172
Parent terms: is a regulation of epithelial cell apoptotic process
Regulates: regulates keratinocyte apoptotic process
Child terms with annotated genes: negative regulation of keratinocyte apoptotic process (1); positive regulation of keratinocyte apoptotic process (3)
